Physiological and Pathological Hypertrophy of the Heart(Homo sapiens)
Homo sapiens, Harmonizome dataset WikiPathways Pathways

Link: http://www.wikipathways.org/instance/WP1528_r78581
Set type: pathway

Genes (27):
- JUN (Jun proto-oncogene, AP-1 transcription factor subunit)
- MAP2K3 (mitogen-activated protein kinase kinase 3)
- CALM2 (calmodulin 2)
- RAC1 (Rac family small GTPase 1)
- PRKCB (protein kinase C beta)
- GATA4 (GATA binding protein 4)
- CTF1 (cardiotrophin 1)
- CAMK2D (calcium/calmodulin dependent protein kinase II delta)
- IL6ST (interleukin 6 cytokine family signal transducer)
- AGT (angiotensinogen)
- RHOA (ras homolog family member A)
- MAPK1 (mitogen-activated protein kinase 1)
- PRKCE (protein kinase C epsilon)
- PPP3CB (protein phosphatase 3 catalytic subunit beta)
- PPP3CA (protein phosphatase 3 catalytic subunit alpha)
- MAPK11 (mitogen-activated protein kinase 11)
- EDN1 (endothelin 1)
- CALM1 (calmodulin 1)
- MYEF2 (myelin expression factor 2)
- STAT3 (signal transducer and activator of transcription 3)
- CALM3 (calmodulin 3)
- MAPK8 (mitogen-activated protein kinase 8)
- LOC100996792 (dual specificity mitogen-activated protein kinase kinase 3 pseudogene)
- NFATC4 (nuclear factor of activated T cells 4)
- FOS (Fos proto-oncogene, AP-1 transcription factor subunit)
- LIFR (LIF receptor subunit alpha)
- MAPK14 (mitogen-activated protein kinase 14)
